Organism: Homo sapiens
Source: ChEA3 tissue library, pancreas
Content: genes co-expressed with the factor in samples of this tissue

Co-expressed genes (300):
FEM1B, ZNF770, KIF3B, RYBP, SPIN1, G3BP2, TNKS2, PRRC1, PPM1E, NCKAP1, CAPN7, SUCO, PPM1H, PJA2, ZFAND5, SYT4, USP38, RRM2B, ZFYVE9, TBC1D9, RAD23B, ARHGAP44, KLHL2, NR3C1, SGMS2,
ELOVL4, CSDE1, GFPT1, RGL1, LRP12, SOCS5, CDC50A, ECPAS, SLC22A15, TMED7, RTL6, CLCN3, NEXMIF, VAT1L, STX3, TMEM65, CLTC, SERINC1, KLHL9, MTMR6, ATP6V1B2, ARL8B, GZF1, KLHDC10, SIPA1L2,
UBE3C, MIER3, UNC119B, XKR7, PPP2CB, SCARB2, SMAD4, CLDN12, FBXL17, NAA30, ARPP19, STXBP5, LYSMD3, TMEM263, SLC2A13, APBA1, UBL3, FBXW11, CASD1, IGSF11, RANBP6, INPP5F, SLC25A46, FAM8A1, RNF6,
BMI1, HOOK1, TUNAR, DIP2B, UBR3, ARCN1, PAFAH1B1, TMEM200A, PKD2, CPD, BTBD3, PRDM4, NAP1L2, ATP6V1A, SLC6A17, COPB1, KIF5C, WLS, UNC5D, SYT11, ZNF518B, TM9SF3, NAP1L3, FBXO3, SLC39A6,
LEMD3, ZNF24, MORF4L1, RAB39B, MEGF9, SEMA6D, DYNLL2, PAM, MFAP3, TMEM132D, PPP1R15B, FAM171B, SEC22B, ZDHHC17, SEC31A, RAB3GAP1, RHOQ, CDS2, ATXN1L, SYT13, KIAA0408, NR3C2, RADX, RCBTB1, USP7,
WDR82, DCTN4, TMEM167A, SLC39A7, ANO5, RAB33B, ZDHHC2, MARCHF7, MAGEL2, ENPP4, BPNT2, ZNF664, GABARAPL1, RRAGD, AFF4, ZRANB1, POLR2B, SNAP91, LMAN1, GPR158, COG3, TSPYL5, GPAT4, MARK1, IFT70A,
VPS54, SLC9D1, CPEB4, FAM47E-STBD1, PPP1CB, CTNNA2, ZBTB33, HIPK1, GCNT4, ANKRD34C, SH3GL2, KIDINS220, CYP2U1, MGAT4A, CANX, CAND1, TMEM167B, LIG4, MSANTD4, KCNB2, CNKSR2, EAF1, SEC24D, RAPH1, WDR47,
GPRASP1, EXOC8, FNIP2, SPTY2D1, RAB14, GPRASP2, CHUK, CHRNB2, MCC, NR1D2, ACTR8, EML5, ATP10D, ACSL1, UBQLN1, PFKFB2, NRCAM, ZNRF2, ZHX1, GCC1, ATXN7L3B, AP1AR, TGFBR3, FBXO21, SPART,
MAGEE1, MTUS2, GPR27, DHX40, GTF3C4, DNAJC3, KIAA0232, TAF13, FBXO33, ARNT2, GOLM2, AMIGO1, TRAM1, ZNF317, TMCC3, CMTM4, PRPH2, PGRMC2, CCDC47, SETD7, DNAJC6, ZBTB6, P2RY1, IL6ST, SLC39A9,
NBEA, ZMYND11, DNAJC14, RTCB, CERS6, CNGA3, CYB561D1, PALM2AKAP2, METTL16, XPR1, TRIM9, GNS, TM9SF2, GPRASP3, KCNG3, TVP23C-CDRT4, SUSD6, EFL1, NFIL3, MYO1B, CPE, EIF2AK3, SURF4, MTMR3, EDIL3,
PRKAR1A, ALPK3, PNMA2, VLDLR, TMX4, STXBP5L, PGM3, SPOPL, PDZD8, SGPP1, SEC61A1, EXOC5, BLTP3B, SC5D, HSPA13, AKAP11, RANBP2, YTHDF3, KIF1A, CLCN4, SIK2, BTRC, C6orf89, FHIP2A, FAM168B,
FNDC3A, MTNAP1, LMBRD2, PRUNE2, EDEM1, CGGBP1, DDX3X, STT3B, RCAN2, ACBD3, PCDHA6, DYRK3, NPTN, SEL1L, GEM, FMN2, TBC1D4, ZNF354C, ZBTB10, CERK, GLIS3, PTAR1, JAK1, TNPO1, RAB30

Transcription factor: ZNF697 (zinc finger protein 697)
